negative regulation of epithelial to mesenchymal transition
Homo sapiens, miEAA, miRPathDB GO Biological process mature

microRNAs (6):
- hsa-miR-187-3p
- hsa-miR-200a-3p
- hsa-miR-200c-3p
- hsa-miR-4667-5p
- hsa-miR-4700-5p
- hsa-miR-8089
